combined oxidative phosphorylation deficiency 28
Danio rerio, Alliance of Genome Resources disease annotations

A combined oxidative phosphorylation deficiency that has material basis in homozygous or compound heterozygous mutation in the SLC25A26 gene on chromosome 3p14.1.

Identifier: DOID:0111470
Synonyms: COXPD28; neonatal severe cardiopulmonary failure due to mitochondrial methylation defect
Parent terms: is a autosomal recessive disease; is a combined oxidative phosphorylation deficiency
Evidence codes: IEA electronic annotation

Associated genes (1):
- slc25a26 (solute carrier family 25 member 26): implicated via orthology, IEA based on CG4743 (Dme), SLC25A26 (Hsa)
